# glycoprotein biosynthetic process

Organism: Candida albicans SC5314
Source: Gene Ontology annotations
Aspect: biological process
Evidence codes: IBA biological aspect of ancestor; IEA electronic annotation; IMP mutant phenotype; ISS sequence or structural similarity

The chemical reactions and pathways resulting in the formation of glycoproteins, a protein that contains covalently bound glycose (i.e. monosaccharide) residues; the glycose occurs most commonly as oligosaccharide or fairly small polysaccharide but occasionally as monosaccharide.

Genes annotated directly (9):
- MNN21 (alpha-1,2-mannosyltransferase MNN2): acts upstream of or within, IMP PMID:23633946
- MNN23 (Mnn23p): acts upstream of or within, IMP PMID:62573; IMP PMID:23633946
- GDA1 (guanosine diphosphatase): acts upstream of or within, IMP PMID:12455990
- MNN22 (Mnn22p): acts upstream of or within, IMP PMID:23633946
- MNN26 (Mnn26p): acts upstream of or within, IMP PMID:23633946
- MNN24 (Mnn24p): acts upstream of or within, IMP PMID:23633946
- PMI1 (mannose-6-phosphate isomerase): acts upstream of or within, ISS PMID:8612079
- PMR1 (Ca(2+)/Mn(2+)-transporting P-type ATPase): acts upstream of or within, IMP PMID:15843378
- MNN2 (Mnn2p): acts upstream of or within, IMP PMID:23633946; ISS PMID:15725072

Genes annotated directly: acts upstream of or within, IEA (10):
- ALG2 (GDP-Man:Man(1)GlcNAc(2)-PP-dolichol alpha-1,3-mannosyltransferase)
- MNN1 (Mnn1p)
- MNN12 (alpha-1,3-mannosyltransferase)
- MNN13 (Mnn13p)
- MNN14 (Mnn14p)
- MNN15 (putative alpha-1,3-mannosyltransferase)
- MNT2 (alpha-1,2-mannosyltransferase KRE2)
- MNT4 (Mnt4p)
- OCH1 (Och1p)
- STT3 (dolichyl-diphosphooligosaccharide--protein glycosyltransferase subunit)

Genes annotated directly: involved in, IBA (13):
ALG1, CAALFM_C604340WA, MNN4, MNN41, MNN42, MNN43, MNN44, MNN45, MNN46, NUS1, RER2, SRB1, SRT1

Further genes annotated to more specific terms (50):
- ALG11 (alpha-1,2-mannosyltransferase)
- ALG5 (dolichyl-phosphate beta-glucosyltransferase)
- ALG6 (dolichyl-P-Glc:Man(9)GlcNAc(2)-PP-dolichol alpha-1,3-glucosyltransferase)
- ALG7 (UDP-N-acetylglucosamine--dolichyl-phosphate N-acetylglucosaminephosphotransferase)
- ALG8 (dolichyl-P-Glc:Glc1Man(9)GlcNAc(2)-PP-dolichol alpha-1,3-glucosyltransferase)
- ALG9 (dolichyl-P-Man:Man(6)GlcNAc(2)-PP-dolichol alpha-1,2-mannosyltransferase)
- ANP1 (Anp1p)
- BMT1 (Bmt1p)
- BMT3 (Bmt3p)
- CAALFM_C205050CA (glucose N-acetyltransferase)
- CAALFM_C210200WA (dolichyl-diphosphooligosaccharide-protein glycotransferase)
- CAALFM_C210790CA (N-acetylglucosaminyldiphosphodolichol N-acetylglucosaminyltransferase anchoring subunit)
- CAALFM_C306410CA (dolichyl-diphosphooligosaccharide--protein glycotransferase)
- CAALFM_C504330WA (uncharacterized protein)
- CAALFM_C505020CA (dolichyl-diphosphooligosaccharide--protein glycotransferase)
- CAALFM_C602940CA (uncharacterized protein)
- CAALFM_CR00690CA (uncharacterized protein)
- CAALFM_CR04280CA (glycolipid translocation protein)
- CAALFM_CR08470WA (uncharacterized protein)
- CWH41 (Cwh41p)
- DFG10 (putative polyprenol reductase)
- DIE2 (dolichyl-P-Glc:Glc(2)Man(9)GlcNAc(2)-PP-dolichol alpha-1,2- glucosyltransferase)
- DOM34
- DPM1 (dolichyl-phosphate beta-D-mannosyltransferase)
- DPM2 (Dpm2p)
- DPM3 (Dpm3p)
- ECM39 (dolichyl-P-Man:Man(7)GlcNAc(2)-PP-dolichol alpha-1,6-mannosyltransferase)
- HEX1 (Hex1p)
- HOC1 (alpha-1,6-mannosyltransferase)
- KRE5 (Kre5p)
- KTR2 (mannosyltransferase)
- KTR4 (putative mannosyltransferase)
- MNN10 (alpha-1,6-mannosyltransferase)
- MNN11 (alpha-1,6-mannosyltransferase)
- MNN9 (mannosyltransferase complex subunit)
- MNS1 (mannosyl-oligosaccharide 1,2-alpha-mannosidase)
- MNT1 (alpha-1,2-mannosyltransferase KTR1)
- MNT3 (Mnt3p)
- OST1 (dolichyl-diphosphooligosaccharide--protein glycotransferase subunit)
- PMM1 (phosphomannomutase)
- PMT1 (dolichyl-phosphate-mannose-protein mannosyltransferase)
- PMT2 (dolichyl-phosphate-mannose-protein mannosyltransferase)
- PMT4 (dolichyl-phosphate-mannose-protein mannosyltransferase)
- PMT5 (putative dolichyl-phosphate-mannose--protein mannosyltransferase)
- PMT6 (dolichyl-phosphate-mannose-protein mannosyltransferase)
- ROT2 (glucan 1,3-alpha-glucosidase ROT2)
- SPF1 (ion-transporting P-type ATPase)
- VAN1 (Van1p)
- VRG4 (GDP-mannose transporter)
- WBP1 (dolichyl-diphosphooligosaccharide-protein glycotransferase)

Identifier: GO:0009101
Synonyms: glycoprotein anabolism; glycoprotein biosynthesis; glycoprotein formation; glycoprotein synthesis
Parent terms: is a macromolecule biosynthetic process; is a glycoprotein metabolic process; is a carbohydrate derivative biosynthetic process
Child terms with annotated genes: protein N-linked glycosylation (48); N-glycan processing (6); protein O-linked glycosylation (22); cell wall glycoprotein biosynthetic process (16)
